# TG(15:0/20:3n6/22:5(7Z,10Z,13Z,16Z,19Z))

Organism: Homo sapiens
Source: Harmonizome dataset HMDB Metabolites of Enzymes
Set type: metabolite
Association: protein-metabolite associations by manual literature curation
Measurement: association by literature curation

Genes (34):
APOA1, APOA4, APOA5, APOB, APOC3, APOE, CD36, CEL, CES1, CETP, CPT1A, CPT1B, CPT2, DGAT1, DGAT2, LIPA, LIPC, LIPE, LIPF, LIPG, LPL, MGLL, MOGAT1, MOGAT2, MOGAT3,
MTTP, P4HB, PLB1, PNLIP, PNLIPRP1, PNLIPRP2, PNPLA3, PNPLA4, SLC27A1

Link: http://www.hmdb.ca/metabolites/HMDB43508
